GO term: peptide transmembrane transporter activity
Species: Caenorhabditis elegans
Database: Gene Ontology annotations
Description: Enables the transfer of a peptide from one side of a membrane to the other.
Identifier: GO:1904680
Parent terms: is a transmembrane transporter activity
Child terms with annotated genes: ABC-type peptide transporter activity (3)
Aspect: molecular function
Evidence codes: IEA electronic annotation; IMP mutant phenotype

Genes annotated directly (4):
- haf-2 (ABC-type antigen peptide transporter): enables, IEA
- haf-9 (ABC-type antigen peptide transporter): enables, IEA
- haf-4 (ABC-type antigen peptide transporter): enables, IEA
- haf-1 (HAlF transporter (PGP related)): enables, IMP PMID:20188671
